Organism: Homo sapiens
Source: Harmonizome dataset CCLE Cell Line Gene CNV Profiles
Set type: cell line
Association: gene-cell line associations by copy number variation of gene across cell lines
Measurement: copy number variation by microarray

High copy number (1118):
SYT1, COQ6, MIR198, LRRC58, FSTL1, GPR156, NR1I2, IGSF11-AS1, GSK3B, UPK1B, B4GALT4, TEX55, POLQ, RABL3, NDUFB4, HGD, GTF2E1, CD86, CASR, CFAP91, COX17, POPDC2, PLA1A, ARHGAP31, CD80,
TMEM39A, TIMMDC1, POGLUT1, ADPRH, AFDN-DT, LINC01558, DACT2, THBS2, SMOC2, HSF2BP, HCLS1, STXBP5L, SLC22A2, LPAL2, SLC22A3, ILDR1, SLC15A2, EAF2, C6orf118, LINC00602, LINC00473, TBXT, PRR18, SFT2D1, MPC1,
LOC100289495, RPS6KA2-IT1, MIR1913, PDE10A, TMEM242, SOD2, WTAP, MYLK-AS1, HACD2, ADCY5, PDIA5, SEC22A, CLDN20, MYLK, PARP14, DTX3L, SLC49A4, PARP15, LOC100129550, MAS1, AIRN, IGF2R, LOC729603, SLC22A1, C22orf46P,
FBXO40, CCDC14, ROPN1, MIR5002, LINC00242, C6orf120, DYNLT2, PHF10, LINC00574, ERMARD, WDR27, CEP43, MIR3939, RNASET2, MIR4466, TAGAP, WDR5B, FAM162A, MIX23, CSTA, ARGFX, TTLL2, UNC93A, HGC6.3, SNU13,
FRMD1, AFDN, XRCC6, DESI1, KIF25, GOLGB1, IQCB1, LOC154449, MIR4644, DLL1, TBP, PDCD2, PSMB1, FAM120B, TFB1M, GTF2H5, SYNJ2-IT1, SERAC1, MIR3692, ACAT2, LOC100129518, RSPH3, MRPL18, TCP1, SNORA29,
SNORA20, EZR, OSTCP1, MIR3918, LINC02901, DYNLT1, SYTL3, CAHM, DKFZp451B082, PACRG-AS1, TULP4, PLG, UMPS, HSPBAP1, KPNA1, PARP9, PNLDC1, SEMA5B, ALG1L1P, FAM86JP, QKI, MEI1, GPR31, CCR6, NUP210P1,
C3orf22, TXNRD3, CHST13, UROC1, KLF15, ZXDC, CFAP100, ARID1B, FNDC1, ALDH1L1-AS1, ALDH1L1-AS2, ALDH1L1, SLC41A3, PHKB, SNX9, SYNJ2, ACKR4, TOPBP1, CDV3, UBA5, BFSP2, NPHP3, NPHP3-AS1, TF, ROPN1B,
SRPRB, NOX3, MUC13, MIR548I1, ACAD11, NPHP3-ACAD11, PACRG, MIR5704, TCP10L3, RAB7A, TCP10L2, MAP3K4, CFAP92, LOC653712, RHO, H1-8, ACAD9, GP9, EFCAB12, EFCC1, RAB43, MBD4, CNBP, KALRN, IFT122,
AGPAT4-IT1, AGPAT4, SNORA7B, H1-10-AS1, HMCES, COPG1, H1-10, RPL32P3, PLXNA1, SEC61A1, ABTB1, PODXL2, MCM2, TPRA1, EEFSEC, TRH, SOX4, FAM86HP, TMCC1-DT, DNAJC13, CHCHD6, C3orf36, RAB6B, TIAM2, ITGB5,
MIR5092, MIR514A1, HEG1, SLC12A8, MGLL, OSBPL11, ISY1, ISY1-RAB43, ZNF148, ASTE1, ACP3, PIK3R4, COL6A6, NUDT16, LOC339874, NUDT16L2P, NEK11, LOC90246, DNAJB8-AS1, DNAJB8, GATA2, SNX4, PLXND1, RUVBL1, CCDC171,
SNAPC3, PSIP1, SLCO2A1, RPN1, LINC01565, COL6A5, TMCC1, ALG1L2, ATP2C1, MRPL3, SNORA58, ANAPC13, KY, CEP63, TMEM181, MIR510, MIR509-2, MIR509-1, MIR509-3, MIR506, FMR1, MIR514B, MIR507, MIR508, FMR1-AS1,
FMR1NB, KBTBD12, A4GNT, SOX14, AMOTL2, MIR4788, IGSF9B, MIR4697, PCCB, NME9, DBR1, ARMC8, DDX25, HYLS1, PUS3, PATE4, STT3A, ACRV1, PATE1, PATE2, CHEK1, EI24, PATE3, FEZ1, CDON,
IGSF11, PRR23B, PRR23C, FOXL2NB, FOXL2, PRR23A, STAG1, CLDN18, KIRREL3-AS2, IDO1, MSL2, MIR100, MIRLET7A2, IL20RB, MIR548I4, SLC25A35, RANGRF, PISRT1, BPESC1, IDO2, DZIP1L, LINC00324, AURKB, PFAS, CTC1,
LRRC34, SLC38A6, SLC35G2, NCK1, MRAS, SPATA19, RPUSD4, GSEC, SIRAL1, SRPRA, FOXRED1, TIRAP, DCPS, ROBO3, ROBO4, TMEM218, HEPN1, HEPACAM, CCDC15, ADAM5, B3GAT1, B3GAT1-DT, SNX19, OR8B4, NMNAT3,
RBP1, RBP2, OR8D4, OR6X1, OR4D5, OR6T1, OR6M1, TMEM225, OR10S1, OR8B2, OR8B3, OR10G7, OR8D2, OR10G4, OR10G9, OR10G8, OR8G5, OR8G1, OR8D1, VWA5A, CSMD1, LOC100128239, THYN1, ACAD8, JAM3,
CNTROB, NCAPD3, MIR3167, KIRREL3-AS3, ALOX12B, MIR4314, TRAPPC1, RYK, ALOX15B, OR8B8, GUCY2D, SENCR, FLI1, KCNJ5-AS1, KCNJ1, KCNJ5, TP53AIP1, ARHGAP32, HES7, VAMP2, PER1, SPDYE4, CCDC42, FYRD1, PANX3,
BLID, ALOXE3, SPA17, SIAE, TMEM107, BORCS6, MIR4521, EPHB1, OR8B12, OR8A1, ARHGEF15, MIR125B1, MIR100HG, ADAM9, TBCEL, FAIM, CEP70, PKNOX2, ESYT3, ST3GAL4, MINDY2, NFRKB, TMEM45B, APLP2, ADAMTS15,
ST14, USP2-AS1, THY1, C1QTNF5, RNF26, MFRP, USP2, MCAM, PRDM10-DT, HSP90AB4P, NECTIN1, TRIM42, ADAMTS8, ZBTB44, RNF222, RPL26, MRPS22, COPB2, LOC100128288, KRABD2, SLTM, KCNAB3, SCARNA21, CHD3, LOC284023,
VPS26B, ADAM2, TMEM88, KDM6B, NAA38, CYB5D1, BARX2, MFSD6L, ADAM18, SORL1, PPP2R3A, FAM81A, MYH10, PCDH20, MYNN, TERC, ACTRT3, SNORD10, SNORA67, SNORA48, EIF4A1, SENP3-EIF4A1, SENP3, TNFSF13, MPDU1,
CD68, SOX15, SLC25A36, GCNT3, PXYLP1, DIAPH3-AS2, GTF2A2, DIAPH3-AS1, TDRD3, BNIP2, ATP1B2, GLB1L3, LOC100130964, DIAPH3, MIR3169, PIK3CB, PIK3R6, SLC37A2, ALDH1A2, PRDM10, MIR4493, BSX, LOC341056, HSPA8, CLMP,
AQP9, GRAMD1B, NDEL1, RNF111, ADAM32, OR8G2P, INSM1, TMPRSS13, MIR2116, FXYD6, FXYD2, FXYD6-FXYD2, LDHAL6B, RALGAPA2, WRAP53, RPL29P2, RPS6KA2, PCDH9-AS3, PCDH9-AS2, MIR1272, RBPMS2, PIF1, PLEKHO2, NLRX1, ABCG4,
NHERF4, DRC12, VPS11, HMBS, H2AX, C2CD2L, HINFP, DPAGT1, HYOU1, SLC37A4, CBL, DHRS7C, CFAP52, MIR4492, UPK2, CXCR5, BCL9L, CROCCP2, ESAM, VSIG2, MSANTD2, NRGN, CCNB2, COL6A4P2, SAT2,
TNFSF12, TNFSF12-TNFSF13, NLGN2, SLC35G6, POLR2A, SPEM2, SPEM1, CHRNB1, ZBTB4, TMEM102, FGF11, PCDH17, SPSB4, FXR2, FOXB1, SHBG, PIK3R5, SLC15A5, NTN1, KIRREL3, SC5D, ADAM10, PLSCR3, TMEM256-PLSCR3, TRIM29,
JHY, TMEM256, UBASH3B, TNK1, ZNF202, DDX6, SCN3B, TREH, PHLDB1, MYO1E, IGDCC3, SLC2A4, PDCD7, UBAP1L, CLPX, KBTBD13, SPG21, ANKDD1A, CILP, GPS2, EIF5A, NEURL4, ACAP1, XRN1, YBX2,
SCO1, TMEM220, MAGOH2P, ADPRM, EFNB3, RNF7, MIR3656, TRAPPC4, RPS25, GRK7, RPL23AP64, ATP1B3, PRKN, THSD7B, C2CD4A, RCVRN, MYH3, PRR20A, PRR20B, PRR20C, PRR20D, PRR20E, OAZ2, PCLAF, TRIP4,
MYH4, ALOX15P1, C17orf100, MIR4520-1, MIR4520-2, MYH1, GLP2R, MTFMT, RASL12, SLC51B, SLC13A5, ZNF609, MYH2, USP43, FBXO39, TXNDC17, MED31, XAF1, CFAP61, IRX3, PIRT, TMEM238L, GRIK4, MYH13, RASA2,
C2CD4B, MYH8, CRTAM, KIAA0753, POLR2M, IGDCC4, ACADVL, MIR324, ELP5, PHF23, DVL2, CTDNEP1, GABARAP, CLDN7, PARP16, GNAO1-AS1, LOC283856, TRPC1, DNAH2, TECTA, IFT46, ARCN1, MIR514A3, MIR514A2, IRX6,
SNORD16, RPL4, SNORD18A, SNORD18C, SNORD18B, CLSTN2, MMP2, ZBTB38, LINC00926, MGC15885, RAB11A, LPCAT2, CAPNS2, ALOX12P2, LIPC, MPZL3, MPZL2, SCN2B, JAML, TEKT1, CD3E, SCN4B, MYZAP, GCOM1, FGGY,
PIMREG, CASC16, AIPL1, DIPK2A, PITPNM3, TLCD5, LOC649133, POU2F3, LOC643802, MIR190A, AKTIP, CD3D, SALL1, VPS13C, TMPRSS2, GK5, PLS1, TP53, IRX5, CRNDE, DLG4, MIR3935, ASGR1, NBPF1, HCN4,
CD3G, UBE4A, ATP5MG, TMPRSS4, CNEP1R1, HEATR3, MIR4511, MIR4311, IL10RA, TFDP2, STX8, LOC145837, HEXA-AS1, MIR629, TLE3, LACTB, RPS27L, LINC00593, CYLD, NOD2, SNX20, SNAPC5, SCARNA14, DIS3L, ICE2,
TIPIN, RPGRIP1L, PAQR9, LOC100507389, SLC6A2, CGNL1, GSTA2, CES1P2, SLC16A11, CLEC10A, CES5A, LINC00919, LINC02911, LOC100289361, TOX3, TLN2, CHST2, U2SURP, INTS14, APH1B, CA12, KRT16P2, GAS7, PPIB, SNX22,
MAP2K1, SNX1, CBLN1, C16orf78, NEO1, RPLP1, KIF23, EWSAT1, OAF, USP3-AS1, FBXL22, SLC9A9-AS1, ATR, CNTNAP5, DPP8, LOC100131626, ANP32A-IT1, MIR4312, CORO2B, SLC24A1, SMIM35, DENND4A, CENATAC, PCOLCE2, TMEM202,
RAB8B, TPM1, NKD1, LOC100505474, C15orf61, IQCH-AS1, IQCH, SMAD6, HEXA, LCTL, ZWILCH, ZNF18, SHISA6, FEM1B, ASGR2, ITGA11, BACC1, BCL6B, MIR497, RNASEK, MIR195, SLC16A13, ALOX12, LOC100506713, RNASEK-C17orf49,
MIR497HG, MIR630, FTO, TTC36, TMEM25, MT3, MT4, AMFR, NUDT21, OGFOD1, BBS2, MT2A, MT1L, MT1M, MT1E, MT1A, MT1DP, MT1JP, FOXR1, ADPGK-AS1, HIGD2B, DNAH9, DERL2, C1QBP, ARIH1,
MEGF11, LOC339166, PAQR5, CIAO2A, CSNK1G1, SPESP1, OR7E156P, DAPK2, AAGAB, LARP6, THAP10, ANP32A, TENT4B, KCTD11, TMEM95, SPACA7, SOX1, USP3, SMAD3, ARHGEF12, N4BP1, ETS1, CELF6, PKM, PARP6,
WSCD1, GRTP1, LAMP1, CUL4A, MST1P2, DCUN1D2, SLC9D1, GOLGA6B, SENP8, NR2E3, CALML4, GNAO1, GRAMD2A, ADPGK, BBS4, MIS12, LOC728392, RPAIN, NUP88, ZNF423, MYO9A, ARGLU1-DT, LINC00443, EFNB2, ARGLU1,
ABCC12, TUBGCP3, ADCY7, BRD7, GLCE, ZIC4, ZIC1, ABCC11, CLN6, GLB1L2, SKOR1, ANXA2, ABHD13, HERC1, MIR744, ZNF594, SLC52A1, USP6, CHD9, TEX29, NLRP1, SCIMP, LOC100130950, ZNF232, MCF2L-AS1,
ZFP3, MAP2K4, MIR548AQ, PIAS1, ATP11AUN, LINC00460, ADPRHL1, LONP2, LINC00343, SIAH1, LOC100507577, DAOA, DAOA-AS1, PROZ, F10, F7, ARHGEF7, PCID2, LIG4, MAP2K5, OPCML, ENO3, INCA1, CAMTA2, SPAG7,
KIF1C, PCDH9, PRECSIT, ANKRD10, DHX33, ING1, KMT2A, PLOD2, RABEP1, CYB5D2, SHCBP1, PLSCR4, PLSCR2, PLSCR5, MAMLD1, MIR2114, ZDHHC14, PSMB6, PLD2, GLTPD2, ARRB2, MED11, C17orf107, CHRNE, ANKFY1,
GP1BA, PFN1, RNF167, SLC25A11, MYO16-AS1, RNU6-53P, PLSCR1, P2RY13, HACD3, ATP2A3, UBE2G1, LRRC49, NETO2, CPA3, CPB1, CT62, AGTR1, PELP1, NAXD, CARS2, ZZEF1, ELAC2, P2RX1, DNAJA2, TNFSF13B,
SIAH2, VMO1, ZMYND15, TMEM108, LINC00670, CXCL16, MYOCD, MINK1, SMTNL2, GPR87, GPR171, TMEM14EP, P2RY14, COL4A1, MYO16, RAB20, P2RY12, MBNL1-AS1, IRS2, ARHGAP44, HS3ST3A1, WWTR1-AS1, GYG1, IGSF10, TM4SF5,
MIR5186, MYLK3, VPS35, ORC6, AADACL2, CDRT15P1, COX10-DT, HDIP1, GPT2, ERICH6, COL4A2-AS1, CLRN1, CLRN1-AS1, MYBBP1A, GGT6, COL4A2, LINC02877, IDS, EOLA1-DT, CAMKK1, PFN2, LOC646903, EOLA2-DT, RNF13, HLTF,
HLTF-AS1, AADACP1, UACA, NALF1, WWTR1, TM4SF4, MTM1, HPS3, MTMR1, SPNS2, ARHGEF26, ITFG1, P2RY1, HMGB3, CD99L2, MIR4330, ANKUB1, COMMD2, SERP1, EIF2A, TM4SF1, MED12L, MBNL1, CP, AADAC,
ARHGEF26-AS1, RAP2B, DHX36, SPNS3, ALOX15, TM4SF18, EOLA1, MIR452, GABRE, MAGEA4, FATE1, GPR50, PRRG3, VMA21, CNGA2, TSC22D2, MAGEA11, GPR149, EOLA2, SUCNR1, AFF2, MBD5, MGC12916, CDRT15, DUSP9,
CCNQ, PNCK, SLC6A8, ANKRD26P1, LRFN5, MME, SELENOT, TMEM185A, MIR105-2, MIR105-1, MIR767, PDGFD, MIR4731, HS3ST3B1, COX10, BGN, LOC100507537, OR52N1

Low copy number (1322):
ATRX HORMAD2 PRMT7 KRABD5 ADAMTS7P1 GOLGA6L10 PROSER2-AS1 MYPN CTNNA1 SIL1 SPRED2 CLEC16A SKAP1 KRTAP2-2 KCNMA1 ROBO2 ATG10 KRTAP2-3 SPRYD4 GLS2 APOF IL23A MIP PAN2 STAT2
CNPY2 PA2G4 ZC3H10 RPL41 ESYT1 IRGM ZNF300 GPX3 ZNF300P1 RBMS2 NACA PRIM1 PTGES3 ATP5F1B BAZ2A SNORD59B SNORD59A NALCN-AS1 TAC3 METTL1 AVIL EEF1AKMT3 TSFM KRTAP2-4 ITGA7
BLOC1S1 BLOC1S1-RDH5 TMT1B OR6C4 OR6C70 OR6C68 OR2AP1 CD63 RDH5 SARNP GDF11 ORMDL2 OR6C76 OR6C2 OR6C75 MMP19 OR6C65 DNAJC14 TMEM198B PYM1 DGKA RAB5B PMEL CDK2 SUOX
NABP2 MYL6 MYL6B SLC39A5 TIMELESS RNF41 COQ10A CS RPS26 IKZF4 ERBB3 ABCG2 DTX3 B4GALNT1 ARHGEF25 SLC26A10P AGAP2 TSPAN31 MARCHF9 AGAP2-AS1 CDK4 SLC36A2 CCDC69 GM2A TNIP1
UBE2Q2P2 OR6C3 OR9K2 FBXO25 HSD17B6 DPP10 PCDH15 LRP1 STAT6 SHMT2 R3HDM2 MYO1A ZBTB39 ACKR5 NXPH4 NAB2 NEMP1 COXFA4L2 STAC3 MIR1228 ARHGAP9 INHBE MIR26A2 INHBC SMARCC2
ANKRD52 DCTN2 MBD6 DDIT3 MARS1 PIP4K2C CH25H LRIG3 SLC36A1 ATOX1 OR10A7 OR6C74 OR6C6 LOC100506844 ATP23 RDH16 SDR9C7 CALCOCO1 HOXC13-AS HOTAIR MIR196A2 HOXC11 HOXC10 HOXC13 HOXC12
CSRNP2 NPFF TARBP2 AMHR2 PRR13 MAP3K12 SP7 SLC61A1 PCBP2 ITGB7 RARG CSAD ZNF740 IGFBP6 ADAMTS9 OS9 TROAP C1QL4 DNAJC22 LOC100335030 PRPH SPATS2 TUBA1A RHEBL1 TUBA1C
KCNH3 MCRS1 FAM186B MIR3198-2 LOC100240734 LINC02381 TMPRSS12 SPARC G3BP1 CTDSP2 WNT10B RND1 DDX23 CACNB3 DDN KMT2D PRKAG1 MIR4701 ADCY6 SPMIP11 CCNT1 SNORA2B GTSF1 ITGA5 ZNF385A
GPR84 COPZ1 MIR148B NFE2 ATG101 ACVR1B TAMALIN KRT81 KRT7 LINC00592 AAAS MYG1 PFDN5 ESPL1 GLI1 CYP27B1 CBX5 HNRNPA1 HOXC9 HOXC8 HOXC6 LOC100652999 ATP5MC2 ATF7 KRT2
KRT74 KRT76 KRT73 KRT72 KRT6C KRT6A KRT3 KRT1 KRT5 KRT6B LETMD1 HIGD1C TMT1A SP1 EPHA3 KRT82 KRT71 KIF5A LOC283335 SLC16A7 LMBR1L TUBA1B DHH PRPF40B BCDIN3D-AS1
SMUG1 BCDIN3D MIR615 GPD1 RACGAP1 HOXC5 HOXC4 LOC100240735 AQP6 AQP5 FMNL3 LOC283332 AQP2 SMARCD1 ASIC1 TMBIM6 CERS5 COX14 MIR1293 LIMA1 FAM186A ANKRD33 FIGNL2 ARF3 FKBP11
WNT1 SNORA2C KANSL2 SNORA2A MIR1291 OR6C1 NEUROD4 TESPA1 DCD LACRT NCKAP1L PPP1R1A PDE1B MUCL1 GLYCAM1 NR4A1 KRT80 LINC02874 KRT86 KRT18 KRT77 KRT79 KRT78 SLC11A2 POU6F1
DAZAP2 BIN2 TFCP2 SLC4A8 SOAT2 OR10P1 SPMIP4 OR14I1 CELA1 LINC01465 MIRLET7I MON2 FLJ12825 NCKAP5L DRC2 SCN8A KRT4 SMAGP LYPD8 SRP9 GALNT6 STUM ABCB10 RNF187 ACBD3
DUSP5P1 ACTA1 NUP133 LIN9 MIXL1 LEFTY1 PYCR2 SDE2 LEFTY2 EIF4B FAIM2 MAPK10 ACVRL1 PGBD2 REC114 INSYN1 CD276 TBC1D21 SPHAR CCSAP RAB4A TAF5L URB2 JMJD4 ZNF847P
LOC100130093 ITPKB WNT9A SNAP47 MIR5008 GJC2 PRSS38 IBA57 PSEN2 GUK1 C1orf35 MIR3620 MRPL55 WNT3A ARF1 H3-3A TRIM17 H2BC26 H2AC25 H3-4 MIR4666A LINC01347 LARP4 USP15 GLRA1
RNF145 LOC285629 UBLCP1 SAXO2 LIPA LOC283731 ISLR2 ISLR STRA6 STOML1 LSM11 GOLGA6A THG1L C5orf52 CLINT1 KRT84 NPTN LOXL1-AS1 MEX3B STARD5 TMC3 MIR549A CFAP161 PGBD5 COQ8A
ZBED8 SLU7 MIR3142 PTTG1 C1QTNF2 MIR146A ADRA1B FABP6 DIP2B ATF1 SLC36A3 CHRNA5 CHRNA3 CHRNB4 HAVCR1 HAVCR2 TIMD4 GARIN3 MED7 ZNF692 ZNF672 LOC285626 PPP1R2B KRT8 KRT83
LOXL1 IDH3A RBM34 HBEGF MIR4753 RCN2 LINC01132 SOX30 TSPAN3 TRIM11 C1orf198 CAPN9 PPM1H MFAP3 SAP30L MIR3124 IK DND1 MIR3655 WDR55 NDUFA2 CD14 TMCO6 EFL1 EIF4EBP3
APBB3 SLC35A4 SRA1 LOC645752 GNPAT LOC149373 SNRPD2P2 EXOC8 SPRTN IL12B TAF7 PCDHB2 PCDHB4 SLC25A2 PCDHGB8P PCDHB1 PCDHB5 PCDHB6 PCDHB18P PCDHB19P PCDHB14 PCDHB15 PARP1 FAM219B MPI
CEMIP HAND1 ADRB2 CCNJL TTC1 FCHSD1 HDAC3 LOC100505658 RELL2 ARAP3 MIR3141 DNAJA4 SKIC8 CRABP1 PCDHB17P HYKK SLC4A9 PSMA4 ACSBG1 COA6 NIPAL4 FNDC9 SH3TC2 AFAP1L1 VTRNA1-3
VTRNA1-1 MIR143 MIR145 IL17B HNRNPU GABRA6 BCL2A1 ST20-AS1 ZFAND6 LOC729739 CYP11A1 LINC01354 IRF2BP2 IGIP PURA MIR1537 B3GALNT2 EDC3 CYP1A1 CLK3 LINC00597 SEMA7A HARS1 HARS2 ZMAT2
HMG20A TTC13 MIR1182 FAM89A ARV1 CD74 TCOF1 NEIL1 MIR631 MAN2C1 RPS14 GOLGA6D GOLGA6C MIR4313 CIMAP1C DNM1P35 COMMD4 SNX33 CSPG4 IMP3 SNUPN ARSI CAMK2A ALLC FAM114A2
MYOZ3 PPCDC RBM22 COX5A RPP25 TRIM67 FSAF1 ZBTB18 LINC01341 LOC253044 SNORA74A SNHG4 PCDHB3 PCDHAC1 PCDHA12 PCDHA13 PCDHAC2 SCAMP2 PCDHB16 IL16 TLNRD1 MESD MIR4514 ABHD17C NUDCD2
CCNG1 AGT PWWP2A OR2T29 ARID4B TBCE GGPS1 ANXA6 PCDHB7 ITK PCDHB8 CPEB1 CTSH MORF4L1 ADAMTS7 MIR4671 DAZ2 CNOT8 GABRB2 C5orf46 SPINK7 SPINK6 SPINK14 IREB2 ADSS2
CSNK1A1 VTRNA1-2 GRPEL2 PCYOX1L COX20 FBXO38 HTR4 HMGXB3 TIGD6 SLC26A2 PDE6A ARID3B UBL7 UBL7-DT RASGRF1 NID1 ARHGEF37 ANKHD1-EIF4EBP3 ANKHD1 ST20 LINC00927 ECSCR ERO1B LYST LOC91450
SH2D7 TBC1D2B MIR4677 CYSTM1 PFDN1 MIR3916 LINC00184 VN1R5 DISC2 LMAN1L ULK3 CPLX3 MIR4513 CSK CDX1 PRMT2IP FBXO22-AS1 FBXO22 PTPN9 UBE2Q2 AHCTF1 FAXDC2 GNG4 ZNF669 LINC02897 TNS2
CRTC3 LINC00582 TSNAX CTNNA3 SH3BP5L C5orf58 SYNPO DCTN4 MIR378E SCAMP5 LINGO1 PCDHB13 PCDHB12 PCDHB11 SCGB3A2 LOC285627 SMIM3 HMMR COG2 CDC23 KIF20A WNT8A REEP2 FAM53C ETF1
SNORD63 HSPA9 SPRY4 GNPDA1 RNF14 DIAPH1 PCDH1 LOC729080 GEMIN5 OR2B11 OR2C3 GCSAML-AS1 OR2W5 ZNF496 CYFIP2 CD247 NDFIP1 LGALS8-AS1 HEATR1 SPMIP3 DESI2 MIR184 ANKRD34C FAH CCDC33
STING1 EDARADD MZB1 SLC23A1 PROB1 SPATA24 CYP1A2 ZNF695 NRG4 HDDC3 MAN2A2 FES FURIN PRC1-AS1 PRC1 RARS1 FBLL1 MESP1 MIR103A1 MIR103B1 PEX11A WDR93 PANK3 KIF4B PLIN1
SLC6A7 SCCPDH SIN3A ZNF124 ZNF670 NDST1 GABARAPL3 OR2M1P OR2T8 OR2L8 OR2W3 OR2AK2 ZNF678 MIR5197 PCDHB9 PCDHB10 MAT2B EPHX1 SPINK9 OR2M5 MRPL22 GFRA3 CDC25C EGR1 SPDL1
C15orf40 RAMAC WHAMM FSD2 SCARNA15 PCDH12 MIR3912 KDM3B TICRR OR6F1 NLRP3 LOC646938 OR13G1 DRC8 ATP10B GCSAML OR2G2 OR2G3 MAP10 POU4F3 LGALS8 LINC01139 CARMN GABRA1 LOC255654
MTHFS ST20-MTHFS LOC100631378 MINAR1 DNAJC18 TYRO3P ETFA UNC45A RCCD1 OBSCN KIF7 EXO1 MIR5094 ARPIN LOC339529 ZNF670-ZNF695 SPINK1 MIR218-2 LINC01366 RPS7P5 NGRN CIB1 FOXI1 TTLL13 ZNF774
OR11L1 OR14A16 OR2L2 LOC283692 LOC338963 AP3B2 MATR3 BRD8 ZNF385D PSTPIP1 NME5 MAP1LC3C OR2L5 LINC00928 OR2L1P FAM13B PDILT MYOT PKD2L2 DELE1 NPM1 NPY6RP FGF18 OR1C1 LYRM1
ADAM19 ANKS4B ABCA15P CRYM ZP2 LDAF1 TCERG1 GPR151 LARS1 MAP3K21 KCNK1 RBM27 MIR4427 MTR CXXC5 NRG2 TFB2M GABRG2 PPP2R2B-IT1 CSF1R PPARGC1B CNST OR2G6 SGCD TMED3
TARBP1 STK32A CHML ASB9P1 HNRNPA0 GREM2 BLM MESP2 SV2B IDH2 PDGFRB ANPEP ARPIN-AP3S2 AP3S2 NMB LINC00933 WDR73 SEC11A ZSCAN2 SCAND2P ALPK3 KCNMB1 GDPGP1 UBE2Q2P1 KCTD16
YIPF5 C15orf32 ARHGAP26-AS1 PAIP2 IQGAP1 TRIM58 OR2L3 UMOD LOC283693 NTPCR JAKMIP2 RHCG MIR9-3 LINC01194 MIR4515 BNC1 TAFA2 TM6SF1 TLX3 HDGFL3 PCDHGC3 PCDHGC4 PCDHGC5 ITPRIPL2 TMC7
COQ7 CLEC19A CCP110 GDE1 VPS35L TMC5 DCUN1D3 LOC81691 ACSM3 THUMPD1 ERI2 CEP170 SPINK5 DNAH3 MIR628 CATSPERE FH PIGB HMHB1 OPN3 EBF1 KRT75 TMEM63A LOC100507217 GRXCR2
MIR9-3HG OR2T1 SEMA4B GRIA1 SPATA31J1 ST8SIA2 FAM174B SAP30L-AS1 LCP2 GP2 JAKMIP2-AS1 OR2M2 OR2M4 OR2M3 OR2T33 OR2T12 ARL6IP1 NMUR2 POLG SMG1 MIR585 SYT17 SIPA1L2 ACSM1 HLA-DQB1
LOC100287846 KNOP1 DDX11L10 KMO RSL24D1 PIERCE2 RAB27A PYGO1 LINC00293 LTC4S MIR1229 MGAT4B MIR3175 KRT85 MAML1 CANX PRTG OR2M7 OR14C36 OR2T6 GABRP KLHL3 TBC1D9B MIR874 MAPK9
ZNF710 VPS33B LINC00930 RLBP1 ABHD2 FANCI NR3C1 RPS15A SPINK13 PRELID2 RUFY1 MIR548AP ACSM5 PLAC8L1 SCGB3A1 CIB2 GPRC5B CCPG1 DNAAF4 SDCCAG8 ABLIM3 UBE2D2 WWC1 SQSTM1 MRNIP
ZNF280D MIR4717 SNORD60 MIR3677 MIR3180-5 MIR940 BRICD5 RAB26 RNPS1 DNASE1L2 E4F1 MIR4516 ECI1 PGP MLST8 CHD2 CDHR2 GPRIN1 RNF44 PDE8A SNCB MIR4281 LOC100507387 OR2T4 PEAK1
DRD1 MIR340 SFXN1 RPL26L1 LOC100268168 DUSP1 HNRNPH1 LARP1 FLJ42627 LOC652276 DBN1 PFN3 F12 PRR7 FAM193B TMED9 B4GALT7 PDLIM7 DDX41 DOK3 NKX2-5 MIR3123 GALNT2 PML DPYSL3
RHOU FBXW11 LRRTM2 NHP2 RMND5B GMCL2 N4BP3 MIR4634 LOC729911 SH3GL3 FAM153CP PCDHGA8 PCDHGA2 PCDHGA3 PCDHGA1 PCDHGA6 PCDHGA7 PCDHGA4 PCDHGA5 PCDHGB2 PCDHGB1 PCDHGB7 PCDHGB6 PCDHGB5 PCDHGB4
PCDHGA11 PCDHGA12 PCDHGB3 PCDHGA10 PCDHGA9 PROP1 AEN MIR1179 MIR3529 MIR7-2 ACSM2A NRG1 CBY3 OR2Y1 CNOT6 FLT4 CPEB4 AGBL1-AS1 ERVK13-1 BOD1 DNAAF4-CCPG1 KLHL25 MIR1276 RGMA ZP4
ARL10 KIAA1191 HIGD2A NOP16 PKD1 MIR1225 TRAF7 ABCA3 CASKIN1 FAF2 CLTB RANBP17 KCTD5 SH3RF2 EFL1P1 RNF151 ZNF598 NPW SYNGR3 SNORA64 SNHG9 SNORA10 SNORA78 RPS2 RNF130
SNORA74B PDPK1 CCNF NTN3 ATP6V0C AMDHD2 TEDC2 CEMP1 TBC1D24 ABCA17P GRK6 PRR7-AS1 MIR3178 SLC34A1 CREBRF MSRB1 RPL3L NDUFB10 NHERF2 NTHL1 DNAJA3 MSX2 LINC00052 NTRK3-AS1 MRPS11
MRPL46 DET1 ISG20 BNIP1 MFGE8 ACSM2B FGFR4 LINC00847 HEIH MGAT1 CPLX2 TSC2 NSG2 C5orf47 LOC285593 SH3PXD2B LINC00924 ZNF879 ZNF354C LOC100130331 RFX7 SIMC1 LOC145783 SRRM2-AS1 EIF4E1B
PRSS27 MXD3 PRELID1 RAB24 GFER ZNF454 ARNT2 ERGIC1 TIPE3 LEO1 LOC202181 RGS14 LMAN2 STC2 UBE2V2 MIR4713 AP4E1 DCAF13P3 FAHD1 MEIOB HS3ST6 USP50 EFCAB9 UBTD2 VASN
HMOX2 NMRAL1 SMIM22 ZNF500 SEPTIN12 DNAAF8 UIMC1 ONECUT1 HK3 CEBPD ZFP62 FAT2 SNAI2 OR2T35 MCM4 HAPLN3 SLC35F3 UBN1 CHRM3 GRIA3 TBL3 NOXO1 MIR1266 ZNF346 BTNL9
LOC643201 LETR1 GALNT10 TSPAN17 SNORA14B PRSS22 PRSS33 SRRM2 PRSS41 ELOB ZG16B PRSS30P PRSS21 FLYWCH2 TOMM20 ARPP19 GFPT2 GPR137B ATP6V0E1 BCL2L10 MIR4638 TMOD2 LINC00254 HAGH MIR3177
SPPL2A USP8 TRPM7 SLC24A5 CTXN2 MYEF2 EGLN1 TCEA1 DCANP1 TIFAB NEURL1B HNRNPAB PHYKPL CORO7 ROGDI ANKS3 CDIP1 C16orf96 NUDT16L1 GLIS2 PAM16 AACSP1 CLXN C16orf89 NAGPA-AS1
NAGPA BTBD1 PPDPFL IGFALS SPSB3 NUBP2 IQCK OR2V1 WDR64 MNS1 CLK4 ZNF354A LOC100128770 BICDL2 THOC6 MMP25 TNFRSF12A HCFC1R1 CLDN9 CLDN6 TMEM266 PAQR4 PKMYT1 KREMEN2 FLYWCH1
GREP1 TMOD3 ZNF354B ZFP2 FGF1 NPBWR1 ALKAL1 ZNF592 FLJ16171 TRIM41 GNB5 DNM1P41 LYSMD2 DMXL2 SCG3 GOLGA6L5P GLDN GABPB1-IT1 HDC NR2F2 MIR1469

Gene list: NCIH1105
disease: carcinoma; classic small cell lung cancer (lung primary) (Cell Line Ontology, CLO_0007981)
